Organism: Caenorhabditis elegans
Source: WormEnrichr library GO Molecular Function GeneRIF Predicted zscore
Set type: genes predicted for the term from their co-expression with genes already linked to it

Genes (200):
ncx-2, Y54G2A.26, dyn-1, rab-3, eat-4, cccp-1, cest-19, unc-49, ampd-1, F54G2.1, bug-1, kin-29, sipa-1, pes-7, jph-1, prhg-1, egl-2, gar-2, pdfr-1, snt-4, amt-3, pde-6, unc-82, dkf-2, egl-10,
DH11.5, npr-28, unc-80, cha-1, cab-1, kin-1, gbb-1, C34F6.10, mgl-3, T23F2.2, F21D12.3, rgs-6, mrp-1, kcc-2, nhr-88, ncr-1, unc-31, unc-7, frm-8, dmsr-1, qui-1, glt-4, nca-2, nrx-1, kcnl-1,
madf-9, lgc-39, marc-5, dmsr-8, unc-73, unc-36, grk-2, pll-1, gbb-2, unc-9, unc-1, tom-1, kin-2, jnk-1, zfh-2, ida-1, gem-1, dgk-5, mpz-1, unc-64, mgl-2, cla-1, gcy-28, unc-41, W05H12.1,
rimb-1, unc-43, cest-26, daf-5, saeg-1, ilcr-1, ceh-18, eat-6, lfi-1, clip-1, shl-1, C26D10.6, unc-77, nlg-1, unc-104, nlp-14, unc-10, lgc-56, tmc-1, W05F2.7, gar-1, pde-1, arcp-1, F28C1.3, ccb-1,
slo-2, ptl-1, ckr-2, cpna-5, dop-2, unc-2, rig-6, lin-2, clh-2, olrn-1, K05F1.6, egl-21, dop-5, mca-3, pghm-1, glc-3, unc-18, trk-1, tyra-3, lev-10, hif-1, unc-53, nrsn-1, gpa-7, pitp-1,
unc-58, tax-6, unc-103, C03H5.6, gap-1, dgk-3, nep-21, F32B5.7, tpa-1, tub-2, hda-4, T12A7.2, lin-14, nssp-70, madd-4, dlk-1, kvs-3, ace-2, T28D6.5, mec-1, nep-2, rbf-1, unc-13, exp-2, egl-8,
gfrl-1, plc-1, T13H5.1, dpf-1, pde-4, scd-2, abts-3, lec-3, egl-19, H10E21.5, gpcp-1, atln-2, ncs-2, mfsd-6, jip-1, F19C6.3, unc-14, glr-5, F28E10.1, unc-16, H11E01.3, frm-3, ZC581.9, aex-3, unc-79,
nkb-1, klp-4, dgk-1, tag-180, rskn-2, lim-9, F10E7.9, slo-1, trp-2, cdka-1, inx-1, rpy-1, egl-4, ncx-4, nep-26, rhgf-1, seb-3, pkc-1, camt-1, lgc-50, aat-5, nep-11, twk-2, cca-1, xbx-5

Gene set: calcium channel activity (GO:0005262)
